# Wegener's granulomatosis

Organism: Homo sapiens
Source: Enrichr library Rare Diseases AutoRIF Gene Lists
Set type: genes associated with a disease
Resource: https://amp.pharm.mssm.edu/geneshot/

Genes (119):
- ABO (ABO, alpha 1-3-N-acetylgalactosaminyltransferase and alpha 1-3-galactosyltransferase)
- ACE (angiotensin I converting enzyme)
- ACR (acrosin)
- AGA (aspartylglucosaminidase)
- BAD (BCL2 associated agonist of cell death)
- BCR (BCR activator of RhoGEF and GTPase)
- BPI (bactericidal permeability increasing protein)
- C3 (complement C3)
- C5 (complement C5)
- CA2 (carbonic anhydrase 2)
- CAD (carbamoyl-phosphate synthetase 2, aspartate transcarbamylase, and dihydroorotase)
- CALCA (calcitonin related polypeptide alpha)
- CCL2 (C-C motif chemokine ligand 2)
- CCR3 (C-C motif chemokine receptor 3)
- CCR4 (C-C motif chemokine receptor 4)
- CCR5 (C-C motif chemokine receptor 5)
- CCR7 (C-C motif chemokine receptor 7)
- CD14 (CD14 molecule)
- CD177 (CD177 molecule)
- CD19 (CD19 molecule)
- CD22 (CD22 molecule)
- CD226 (CD226 molecule)
- CD28 (CD28 molecule)
- CD34 (CD34 molecule)
- CD38 (CD38 molecule)
- CD4 (CD4 molecule)
- CD40 (CD40 molecule)
- CD52 (CD52 molecule)
- CD63 (CD63 molecule)
- CD68 (CD68 molecule)
- CD69 (CD69 molecule)
- CD80 (CD80 molecule)
- CD83 (CD83 molecule)
- CD86 (CD86 molecule)
- CGN (cingulin)
- CIC (capicua transcriptional repressor)
- COIL (coilin)
- CPM (carboxypeptidase M)
- CRP (C-reactive protein)
- CTLA4 (cytotoxic T-lymphocyte associated protein 4)
- CTSG (cathepsin G)
- CXCL8 (C-X-C motif chemokine ligand 8)
- CXCR3 (C-X-C motif chemokine receptor 3)
- DR1 (down-regulator of transcription 1)
- EGFR (epidermal growth factor receptor)
- FAS (Fas cell surface death receptor)
- FCGR3B (Fc gamma receptor IIIb)
- FIP1L1 (factor interacting with PAPOLA and CPSF1)
- FOXP3 (forkhead box P3)
- GAL (galanin and GMAP prepropeptide)
- GAN (gigaxonin)
- GCA (grancalcin)
- GPI (glucose-6-phosphate isomerase)
- HBD (hemoglobin subunit delta)
- HGF (hepatocyte growth factor)
- HLA-A (major histocompatibility complex, class I, A)
- HLA-B (major histocompatibility complex, class I, B)
- HLA-DPB1 (major histocompatibility complex, class II, DP beta 1)
- HLA-DQB1 (major histocompatibility complex, class II, DQ beta 1)
- HLA-DRB1 (major histocompatibility complex, class II, DR beta 1)
- HLA-DRB4 (major histocompatibility complex, class II, DR beta 4)
- HMGB1 (high mobility group box 1)
- HP (haptoglobin)
- ICAM1 (intercellular adhesion molecule 1)
- IL10 (interleukin 10)
- IL13 (interleukin 13)
- IL15 (interleukin 15)
- IL17C (interleukin 17C)
- IL18 (interleukin 18)
- IL1RN (interleukin 1 receptor antagonist)
- IL21 (interleukin 21)
- IL2RA (interleukin 2 receptor subunit alpha)
- IL32 (interleukin 32)
- IL5 (interleukin 5)
- IL6 (interleukin 6)
- ITCH (itchy E3 ubiquitin protein ligase)
- KIT (KIT proto-oncogene, receptor tyrosine kinase)
- KLRK1 (killer cell lectin like receptor K1)
- KY (kyphoscoliosis peptidase)
- LEPR (leptin receptor)
- LTA (lymphotoxin alpha)
- MAL (mal, T cell differentiation protein (MAL blood group))
- MARCO (macrophage receptor with collagenous structure)
- MIF (macrophage migration inhibitory factor)
- MPO (myeloperoxidase)
- MSN (moesin)
- NOD2 (nucleotide binding oligomerization domain containing 2)
- NODAL (nodal growth differentiation factor)
- PDCD1 (programmed cell death 1)
- PML (PML nuclear body scaffold)
- POLE (DNA polymerase epsilon, catalytic subunit)
- POMC (proopiomelanocortin)
- PROCR (protein C receptor)
- PRTN3 (proteinase 3)
- PTPN22 (protein tyrosine phosphatase non-receptor type 22)
- PTS (6-pyruvoyltetrahydropterin synthase)
- PTX3 (pentraxin 3)
- RAC1 (Rac family small GTPase 1)
- RAG2 (recombination activating 2)
- RAN (RAN, member RAS oncogene family)
- REN (renin)
- RHO (rhodopsin)
- RING1 (ring finger protein 1)
- RXRB (retinoid X receptor beta)
- SAG (S-antigen visual arrestin)
- SCT (secretin)
- SERPINA1 (serpin family A member 1)
- SSB (small RNA binding exonuclease protection factor La)
- STAT4 (signal transducer and activator of transcription 4)
- TG (thyroglobulin)
- TGFB1 (transforming growth factor beta 1)
- TLR2 (toll like receptor 2)
- TLR4 (toll like receptor 4)
- TLR9 (toll like receptor 9)
- TNF (tumor necrosis factor)
- TNFSF13B (TNF superfamily member 13b)
- TNN (tenascin N)
- UBC (ubiquitin C)
- VWF (von Willebrand factor)
